Compound: A-369724
Species: Homo sapiens
Database: Probes & Drugs

Targets (10):
- ALDH1A1 (aldehyde dehydrogenase 1 family member A1): biochemical pActivity 4.45
- CYP3A4 (cytochrome P450 family 3 subfamily A member 4): biochemical pActivity 4.6
- DRD2 (dopamine receptor D2): biochemical pActivity 4.82; cellular pActivity 7.92
- OPRK1 (opioid receptor kappa 1): biochemical pActivity 5.67
- FBXO3 (F-box protein 3): biochemical pActivity 4.75
- KDM4E (lysine demethylase 4E): biochemical pActivity 4.5
- DRD4 (dopamine receptor D4): agonist; biochemical pActivity 7.24; cellular pActivity 7.9
- ALOX15 (arachidonate 15-lipoxygenase): biochemical pActivity 4.5
- SIGMAR1 (sigma receptor chaperone 1): biochemical pActivity 5.65
- FFP: biochemical pActivity 4.6
